Gene set: VERAPAMIL HYDROCHLORIDE
Species: Homo sapiens
Database: Harmonizome dataset DGIdb Drug Targets 2026
Link: https://dgidb.org/results?searchType=drug&searchTerms=VERAPAMIL HYDROCHLORIDE
Set type: drug
Association: protein-drug associations by data aggregation and curation
Measurement: association by data aggregation

Genes (7):
- CACNA1F (calcium voltage-gated channel subunit alpha1 F)
- CACNA1D (calcium voltage-gated channel subunit alpha1 D)
- CACNA1S (calcium voltage-gated channel subunit alpha1 S)
- CACNA1C (calcium voltage-gated channel subunit alpha1 C)
- RECQL (RecQ like helicase)
- KCNH2 (potassium voltage-gated channel subfamily H member 2)
- CYP3A4 (cytochrome P450 family 3 subfamily A member 4)
